Organism: Homo sapiens
Source: Enrichr library Rummagene signatures
Set type: gene sets mined from supplementary tables of open-access papers
Resource: https://rummagene.com/

Labelled up (16):
KRT15, CFTR, KRT23, LTF, TP63, HOXD10, ID1, SELE, OLFM4, TRIM29, KRT5, MMP7, SLC5A1, KRT17, CYP3A5, KLF4

Gene set: PMC8247203-12894 2021 856 MOESM1 ESM.docx-0-Up-regulated Genes Good Prognosis HR 1 Quadratic Down Genes 5
Study: PMC8247203
